GO term: regulation of cardiac muscle tissue development
Species: Drosophila melanogaster
Database: Gene Ontology annotations
Description: Any process that modulates the frequency, rate or extent of cardiac muscle tissue development.
Identifier: GO:0055024
Synonyms: regulation of heart muscle development
Parent terms: is a regulation of striated muscle tissue development
Regulates: regulates cardiac muscle tissue development
Aspect: biological process
Evidence codes: ISS sequence or structural similarity

Genes annotated directly (1):
- jp (junctophilin): involved in, ISS
